Gene list: MP:0005121 decreased circulating prolactin level
Species: Mus musculus
Database: Enrichr library MGI Mammalian Phenotype 2017
Set type: genes associated with a phenotype

Genes (16):
Adcyap1, Cort, Crebrf, Esr1, Irs2, Lep, Lhx3, Mark2, Npc1, Npepps, Pou1f1, Prl, Prop1, Sst, Trhr, Ube2q1
